Organism: Homo sapiens
Source: Harmonizome dataset KEGG Pathways
Set type: pathway
Association: protein-pathway associations from curated pathways
Measurement: association by literature curation

Genes (10):
- GCK (glucokinase)
- HK1 (hexokinase 1)
- HK2 (hexokinase 2)
- HK3 (hexokinase 3)
- IMPA1 (inositol monophosphatase 1)
- IMPA2 (inositol monophosphatase 2)
- ISYNA1 (inositol-3-phosphate synthase 1)
- PGM1 (phosphoglucomutase 1)
- PGM3 (phosphoglucomutase 3)
- TGDS (TDP-glucose 4,6-dehydratase)

Set: streptomycin biosynthesis
The chemical reactions and pathways resulting in the formation of streptomycin, a commonly used antibiotic in cell culture media; it acts only on prokaryotes and blocks transition from initiation complex to chain elongating ribosome. (Gene Ontology, GO_0019872)
